Organism: Homo sapiens
Source: Enrichr library ENCODE Histone Modifications 2015 (part 1 of 2)
Set type: genes marked by a histone modification in a cell type, from ChIP-seq
Resource: http://genome.ucsc.edu/ENCODE/downloads.html

Genes (3638):
MED7, QPCTL, FAXDC2, MIR4466, ZC3H11A, PHOSPHO2, GPN1, ZNF658, DRC11, L1TD1, NOAZFP, KCTD10, CEACAM3, GPN3, UQCRFS1, MOCOS, TNFAIP3, SUSD1, CNNM2, ZNF782, PAICS, EIF2S2, GNAQ, RTF2, NUFIP1,
DPH5, LAGE3, MRPL11, DISP2, BCAS4, SCO1, RNF175, CEP170, PCLAF, IRF4, SNORD50A, APOBEC3H, BCOR, MIS18A, ABI3, NUDT1, MTIF2, MEIOC, SOX12, GPM6B, DYNLRB2, HAGH, ACTL10, SURF2, PPP1R12A,
KYAT1, SEMA3A, LOC644554, SMYD4, EPC2, IFT52, LOC100507462, SLC25A45, RBMS1, GADL1, SLC7A11, APAF1, LOC100506963, H2AC20, MS4A3, ZNF276, PMPCA, MGRN1, TSPOAP1, TNFSF4, MTMR11, PLEKHM1P1, SPNS3, SP1, LOXL1,
PHAF1, APOM, MIR4449, CEACAM1, MIR4754, TMEM120B, ARL16, FADS6, H2BC6, CPOX, PKN3, ORC6, MRNIP, NDUFA9, CENPBD1P, SIX5, CAND2, UHRF2, KIAA0586, ZNF271P, PRKCQ, IQGAP2, DLAT, TRPV4, LOC338799,
TMEM106B, GSTM2, MTFR1, DPY19L2P4, PIR, HDAC1, LOC100499484, ZSCAN12, NUF2, NDC80, TAFAZZIN, GOLGA8B, COPG2, LOC100505702, KLHL29, SGMS2, SHFL, RHCG, POU3F2, TMPRSS11D, FIGNL1, PHF7, SPTA1, DOLK, IL11RA,
ZNF594, TAX1BP3, SETD7, RNPEP, SNORA78, SH3BP1, CDH2, LINC00265, NRP1, FAM86DP, RPL7L1, PSMA4, MSTO1, TSGA10, SLFN13, SLC17A5, COMMD3-BMI1, ELMOD3, TRIM45, TM4SF4, TAOK1, ATXN10, AP1S3, TSNAXIP1, ZBBX,
PABPC3, RHBG, SSR4, CFAP298, ABCC13, YAE1, ACSS2, SPMIP4, CARD10, NHSL2, RNF38, GLYCTK, SRP54, HIBADH, SLC35D4, SLC5A3, RGS16, ZNF142, POP1, TMCO4, MVB12B, KIRREL1, ERMARD, SNORD45C, FSIP1,
LOC283481, DHFR2, USP11, SPC25, LOC100506428, LOC344967, GEN1, PFN4, SHISA4, LOC100507240, ZNF808, CDK8, ZNF322, IL6R, TOR3A, GGT7, KCNK13, KCNH4, IGFBP4, RUVBL1, PF4, ZNF132, MAST4, STK17A, LOC400752,
PLK1, UBC, NT5C3A, SAMD4A, CFAP77, DNAJB12, GLOD4, ARMC8, RAB3IL1, PSMD7, MATN3, NEMF, CASP8AP2, ELP4, ICA1L, FUT7, LOC153684, CFAP69, ADSS1, NLRP14, TGOLN2, ZC2HC1A, GPR135, C3orf62, GRIN3A,
CAPRIN1, BCAM, ZNF470, FUZ, SCD5, FAM168B, BROX, TMEM267, N4BP2, ZNF134, NDUFS1, HERC5, HTT, UBE3B, ZNF585A, EVC, GLB1L3, BAK1, EEF1G, ERI2, PYDC1, PC, HS3ST1, XKR8, KLF8,
PRTFDC1, ZNF672, DDX50, PPM1L, AP3S1, FABP5P3, STK36, HMCN1, PMF1, TEDC2, NHLRC2, CIDECP1, DIPK1A, PDE5A, PRELID2, FAM24B, USP43, AGBL4, RUFY4, ARMH1, ABHD6, MNS1, THBS1, MIR23A, GTF2H2C_2,
ACOX1, RPS27L, FTSJ3, LOC402160, ZBED5, DNAJC30, ZNF225, PDCD5, EEF2, H2BC18, C12orf56, H2BC13, PSMD1, LOC149837, MTX3, LOC728730, GPX1, PLEKHH1, NUDCD2, CD2AP, VRK3, NDUFS7, NEK2, SUMO3, ATP6V1E1,
VPS54, MED1, LOC100131193, SPDYA, SEC23B, SPAG5-AS1, DKKL1, MIR1292, RTTN, DPP9, PEX1, NLRC3, LOC440288, GIT1, ZCCHC12, KIAA0753, PIP5KL1, LOC100505854, ZNF7, CABP1, ACOT8, OTUD6B, LOC100288974, SPHK1, LRP12,
CECR7, ASPSCR1, TEN1, MAU2, C1orf220, MACROD2, ZNF845, WDR49, PSCA, MBLAC1, GNA14, SLC27A1, FGFR4, LRTOMT, LOC100506930, VPS13B, SPC24, MIR17HG, FBXL6, KATNAL1, MFAP3, SLIRP, SLC16A10, TMEM165, ZNF726,
TRMT10C, MRPL10, TAF1B, TRIM36, AKAP5, CXCL14, IMMT, SYN2, DNMT3A, THOC6, MAPK7, TOMM20L, CES1P1, EVL, DNAJC15, TMEM232, ING1, ELAC2, RFNG, BRIP1, RNF32-DT, MIR4258, PRKAG1, GPHRB, VPS37A,
ZNF302, RPAP1, ZNF620, TTC8, PROCA1, CCDC181, FRG1BP, LOC100130950, VPS33A, PYGL, EXOSC3, RNF32, UTP25, PRMT1, MRPL48, KCTD21, PCP4L1, LOC729059, ZNF586, CFH, NFS1, FBXO25, ZCCHC7, USP25, CHCHD5,
RSU1, CFAP97D1, PTPN9, LRRC34, LOC100131347, KATNB1, CERCAM, SLITRK5, SAMD8, CCNJL, HOXC10, NME5, RAB11B, ARMCX2, RBKS, CNOT7, JAM2, LOC100506233, PEX6, PARP14, RPL5, SETD4, ZNF101, PPP1R9B, LTBP1,
HSD17B7P2, SMPDL3B, AKR1B1, NVL, MIR210HG, CIMIP2C, IFT27, SLC2A13, EDA2R, LPXN, VIRMA, NUP107, RFC1, RNF217-AS1, GNG10, HAUS2, UBE2B, LOC401980, ZNF630, EAF1, ZNF81, CERT1, GPS1, ACAT2, CDK20,
TIFA, CEP57, KREMEN1, EMC3, ZCCHC8, NBAS, LOC100134868, NME7, LOC100507421, BUD13, RAB19, RRP1, ST7-OT4, QRICH1, VANGL2, CTH, VASH2, C1orf216, DRC5, SLX4IP, ZBTB44, MPZL1, CDC42EP3, IWS1, LYRM7,
LOC100506990, MPV17L2, CSTF2, NOP53, EMG1, SRGAP1, GCN1, DGCR8, TP63, PPP2R5E, FOXRED2, BMPR1A, ARMC7, DBF4, PDK2, ARC, ACSS3, SLC25A6, FAM149B1, DIMT1, PLCB4, ERBB2, PGPEP1, SPEN-AS1, LINC00235,
ZFTA, BAHD1, CDC25C, LOC284385, LPP, POLR1C, OTOP2, LTAP1, SP3, BLZF1, DSE, ELP1, HOXA6, IL17RC, BLMH, RNMT, PDE6D, LRRC8A, PRKAR1A, TMED4, RYBP, TAF9, ANKS6, ANKIB1, NPC1,
RELA, HERPUD2, LOC100287314, YIPF2, TMEM230, TXLNB, MIR4792, SPPL2B, TRIAP1, IFNA14, GPC4, LOC100240735, TYK2, ALK, PAPLN, ZNF286A, IKZF3, ZCCHC2, ZNG1C, PISD, GPALPP1, NOG, SAR1B, PRNP, DPY19L2P2,
MAP6, ZFP30, CHAF1B, ISY1-RAB43, CKAP2L, NXPH4, TMEM176A, RHEB, NEK4, SNORD12C, ZNF22-AS1, SYNJ2, KAT2B, TRMT13, VMA21, MICOS13, MOCS2, COPB1, RBM18, PHOSPHO2-KLHL23, ACBD3, FAM174B, MIR3678, PRPF40B, H3C11,
LOC100131067, ZNF76, COQ10A, ST6GAL1, CC2D2B, RTKN2, DPY19L4, GALNT7, DBF4B, EBLN3P, WWC3, MRPL21, MTAP, POM121, GFI1, MRPL30, PPME1, ZNF850, HOMEZ, ITGA3, PGGHG, CHSY3, ZNF546, PRPS2, PLEKHF1,
CFAP57, KBTBD4, SNX25, CENPO, ADGRA3, LILRA2, HACL1, LOC645166, LOC645513, ATPAF1, ZNF700, MMP11, SETD2, JAZF1, IL23A, GRHL1, EEF1A2, MPP3, LOC729234, SP140L, CARINH, MRPL36, SMIM10L2A, ACBD4, CEP162,
MAGOH, TSR3, NR3C2, ABITRAM, HMGN1, REC8, UBE2A, CCDC170, LOC147804, DPH3, UGT8, EEF1AKMT2, ZNF652, CLIP4, GCDH, TXNDC12, ARL4D, HARS2, HGS, COL6A2, SEMA6C, NAP1L2, UNK, PARPBP, DYNC2H1,
UBE2Q2P2, TERF1, NDUFAF3, GTF3C1, MMP16, CDK2AP2, AP3S2, LOC144486, DNAL1, POLR2C, PEX12, HELQ, TDG, DELE1, GYG2, OBSL1, PROCR, MIR4787, CCDC15, USP21, SKA1, CRYZ, SP140, MTRF1, ZNF8,
RPP25, C16orf46, GTPBP10, TGM2, HCFC1, CCDC63, WDR35, LRRC57, BCL10, LOC441242, SARM1, COLGALT2, MSANTD4, NFX1, ZBTB49, G2E3, FERRY3, SNX21, ZNF653, TUBA1C, SLC25A29, ARID4A, CHRDL1, LRGUK, MIR9-2,
NKG7, SLC71A3P, GNAO1, NXPH3, H1-1, MCM5, SPINT2, PDHB, CEMIP, SNHG4, BOC, LRRC49, RAD9A, TSPYL1, PSMC5, MT1L, SCLY, SEC23A, BPI, SMC4, RAMAC, LOC644145, LOC731275, CLSTN3, ZC3H12C,
PITX3, ALG12, SLC12A7, LOC100133091, CTHRC1, RPS6KA6, UXT, RNF181, MIR4687, PDCD1LG2, ARMC5, POLR2J3, GPR27, CCT6A, EXOSC2, SCML4, DNM1, AMMECR1L, LOC100130093, ZNF136, TCEAL4, MVB12A, TSNARE1, CCDC13, LOC100287944,
CLPTM1L, GPC2, SNORA24, FNTA, SLC35A2, RASA2, SLC12A2, KLC4, THAP4, TSEN34, GINM1, MCOLN3, ZNF141, PLOD3, ZSWIM3, MRC2, SFI1, TMEM91, OR2L13, RANGAP1, TTLL7, ZNF737, ZHX1-C8orf76, IL27, HAGHL,
MEGF11, IKZF2, FMC1, ADSL, DDX55, LRBA, CCDC107, PLEKHA2, VMO1, LAT, UBFD1, TTC23, SRP68, HSPG2, KLHDC4, NDOR1, FGGY, S1PR4, PCYOX1, APIP, BAG2, PATJ, ASB13, MED11, ACAD10,
TSPYL5, ZNF324B, GPATCH2, CFAP43, ABI2, KIAA1328, SLC7A7, THADA, UBN2, LINC00477, TMEM258, RGS22, SCP2, LOC100379224, LOC100505678, MIR3939, PPP4R4, FAM156A, RRP7A, ZNF467, SNORA21, ZMYM4, DENND2D, LOC440600, HYKK,
VMA22, GPR63, DNAAF19, CCDC39, PSMA3, ROMO1, RTL6, DCBLD1, GABPB2, TNRC6B, MZT2B, LOC100507564, TTLL12, MRPS16, ZNF615, MKI67, SPRY2, CCNT1, SLC2A1, ID3, ZNF300P1, TSLIG2, ZNF740, MCCC2, FGF8,
MLLT6, MIR663A, GCOM1, SEC61A2, VPS4A, LOC439994, CPEB2, CR1L, TMEM147, ZNF200, PCED1B, GOLM2, SUGT1P1, DPP7, SLC25A46, MEGF6, ERICH6, PTGES, LOC729852, HAAO, XKR7, DUS4L, RASL11B, LOC283143, GHR,
FLT3LG, SLC26A6, LAPTM4B, SLC6A6, SLC29A2, H4C2, ZNF543, LOC648987, RPGRIP1L, TONSL, LOC339803, ANKRD24, BRF2, PEX3, ENOPH1, SIRT5, GAB1, SLC35E4, LOC100306951, YPEL2, COQ9, ZNRD2, CCNB2, ERCC8, TRIM6-TRIM34,
FPR2, THAP11, KCNQ5, RASSF1, ZNF92, KIAA1958, ZNF471, CCDC38, CD226, KDSR, MLEC, ZNRF2, MAPKAPK3, THOC3, UEVLD, GTSF1, FBXO36, ARHGAP10, CIDEB, AXL, APBA1, HAPLN3, STK16, SEC61B, LOC100506385,
ZNF2, DENND1C, LOC100302650, NECTIN1, CDC20B, NFKBIB, HARS1, DSEL, RPS23, DSCC1, BCL7A, SLFN12L, AK4, MCEE, LAG3, TMEM126A, SBDS, TMEM272, LMF1, ARPC4-TTLL3, DRC8, TPM3, UBB, DHX35, PCDHAC1,
GPATCH1, VWA1, TNFSF13B, MIR3661, THNSL2, SACK1F, CLOCK, LIPT1, SS18L1, ZNF529, SUGT1, ADCY5, C1QL4, FRMPD1, SUCLG2, DRC1, FAM218A, TRAK2, KIFC2, CDK12, SH2D5, ATG101, H4C5, TAF3, FREM3,
ZFP36L1, SORD, GTF3C2, STIL, SFRP2, EDC3, LOC399815, DDX19A, HS3ST3B1, C1orf162, FIP1L1, DHCR24, THEM6, RNF187, TBX18, LOC100288911, SWSAP1, SLC25A4, ATXN7L2, GP1BB, LOC254128, ABHD13, TBC1D30, MAPK1IP1L, GADD45GIP1,
MIR933, TGIF1, CST7, FBXO6, LTBP3, TMEM109, PAN2, CRTC3, ZNF821, VCF2, CDK11A, MCOLN2, SIRT2, SEPTIN10, OXTR, DTWD1, GAL3ST4, YLPM1, ING3, CACHD1, MRPL45P2, ENPP4, MFN2, SYF2, LOC286059,
MIR4738, RPP25L, PPHLN1, SPATA7, SETD9, OXSM, FJX1, FAM185A, ZNF629, RSPH4A, EIF2AK4, ARFGEF3, RHPN1, ZNF570, TMED2, SLC35A1, TTLL11, HS3ST4, COXFA4, COX5B, DMXL1, LRP8, KMT5A, SEC61G, FAM171B,
SOX2, IGHMBP2, KIF26B, DENND1B, LOC642852, HDAC4, KIR3DX1, MRPL9, DHRS4L2, ZNF890P, MDN1, UGT3A2, FMNL2, RPS3A, ATG4C, MRM3, SLC41A1, HAND2, CHGB, FLJ35024, CCDC34, NAA60, CORO2A, UPP1, ZWINT,
ANKRD18A, USP2, SNORD55, MITD1, GMPPB, ZSCAN22, LOC283403, ZNF491, RGP1, GPAM, CDCA2, POGLUT2, AUP1, CAPG, PDHX, MIR191, PRKAA2, WBP2, RBMS2, FOXQ1, ZNF510, GATD1, TBX21, SCN3B, RALA,
SLC9B1, ENOX1, LOC283683, ARPP19, DHCR7, LOC100130275, EME2, EIF3B, ZNF48, DNAAF11, SLC9A7P1, CPEB3, RASGRP2, ZNF559-ZNF177, ZNF41, BYSL, GK, H2BC12, MYH10, LOC100505687, LOC283404, LENG9, BMP2, RSPH9, PBX2,
CARMIL1, PSMB2, SOX5, MRI1, POLR3A, RADIL, ROM1, STYK1, PBX1, NSUN4, LOC100505876, ANKRD26, PRR29, MVK, LOC100129387, AOX1, SNRPG, PREX2, LOC401052, KATNAL2, ARMH4, THAP10, GBP1P1, SNORD25, PHKA2,
CFAP97, MPV17, GUCY1A1, PDE8A, RUSC1, CHFR, PIK3CA, SFXN4, CCR3, TRAF5, WDR54, ZSWIM2, SEPTIN9, ARID5B, POLD2, SCYL3, MRPL24, CCDC110, ZNF843, ALDH3A2, NRM, RASSF5, PHIP, TIGD6, PDP2,
ETS2, INKA2, STX7, ZNF264, ATXN7, SIGMAR1, GLIPR1L1, ZNF561, FEN1, SWT1, FBRSL1, PARS2, NPY1R, DDO, GPT2, CEP135, PIGX, PM20D1, ZNF771, HADHB, B3GNT9, CLN5, CDC25A, PPDPF, LOC148189,
SMIM13, RPL23AP7, LOC100505681, SELENOW, LTK, COL23A1, LOC100506874, B3GNT4, SNRNP200, TGIF2-RAB5IF, RPRML, MT1F, GOLT1B, BSN, C1QTNF1, RANBP3, MIRLET7I, PHKB, HSD11B2, CCDC59, ZXDA, RPUSD1, CYB5A, ZNF614, HHIPL1,
VAMP3, MAK16, STPG2, GRB10, HR, TMEM63C, EPSTI1, CT62, MED9, DZIP3, DPY19L2, UBE2V2, SAMD9L, ZNF837, HOXA7, SSPOP, CD52, COX10, PAK2, LOC284408, PLCXD2, CHERP, ST20-MTHFS, MOGS, RASL10B,
PRKACB, HTR7, BMP1, GSTO2, FLRT2, RGL1, KLHL32, KIRREL2, PRPF31, PDXDC2P, TTC29, RAPGEF6, CEP83, XPC, H4C12, GFRA3, CIPC, MAZ, EOGT, RPS6KC1, PPP1R9A, CFAP90, BCRP2, SPAG17, CENPP,
SNORA50C, KDM1A, LINC02716, ZSCAN20, NCAPH2, SPATA12, SLC35G2, APP, MATR3, SCRIB, STPG1, MRPL37, GMCL1, MYO18A, MKKS, ZNF815P, ZNF527, RPL23, SYS1-DBNDD2, MMP7, ELOVL3, MROCKI, CRYL1, ZNF77, H3C13,
UBN1, MPHOSPH10, ITGB7, LOC100131655, STARD13, SEC24C, ACP5, CDC14B, NPHP3-AS1, MPST, SPSB3, ROR1, COPG1, ZSCAN12P1, KCTD5, LRRC46, PGM2L1, FBXO2, CXCL3, PLLP, GRAMD2A, LACC1, TMEM11, TMSB4X, FOSL1,
LOC100286793, LCLAT1, RNASE2CP, TIPARP, CDYL2, DNMT3B, TMEM132E-DT, ARHGAP5-AS1, TTK, IL12RB1, ZNF578, PHLDA2, PLEKHO1, TRAF3IP2-AS1, RHOH, DPH2, STK35, KDM4A, AASDHPPT, LOC100507053, IKBIP, MYO1E, MTFR2, FAM76A, SMOX,
LOC541471, ATP10D, CDKL2, FAM24B-CUZD1, POLR3C, ARHGAP11A, DDX39B, MGAT1, UBXN8, LOC100507632, KRABD1, FZD2, NUP153, LOC100506033, MIR423, VPS28, MIR4767, SMG8, GRID1, PGM5P2, LOC100286938, PPARA, NDUFAF4, SPR, H2AC8,
ATXN7L1, SAMD15, AHCYL2, SEC22A, WDR5, KLK13, PLA2G4C, SFXN1, SLC49A4, LOC100128252, RHOBTB3, SETDB2, SMPD3, GANC, IRF8, ZNF875, SCCPDH, GBP5, HOXD9, SPCS2, LOC100287015, ZNF677, OR52K2, E2F7, RMI2,
ZNF251, CFAP144, ECM2, AIFM1, MCTP1, COPS2, SNORD61, ABCB7, TMED8, BEND4, LOC148413, PRKCE, MIR4497, LOC595101, GPRC5A, DNPEP, APOOL, ZBTB45, EDC4, TMEM208, ZNRF2P1, LOC100133957, LILRA5, GNPTG, NIF3L1,
MIR3613, ANKRD33B, TMEM67, RIC3, IMPA1, LSM7, ATP1B2, CHRNB4, MROH8, REL, ROPN1L, SENP7, DCPS, LOC729678, SNX12, AHSA2P, GATC, CD79B, DNAH8, AP5Z1, TSTD1, LOC648809, DDX6, AIFM3, SEMA4F,
HPCAL4, CLPSL2, FRRS1, ADAM32, GID8, STRBP, MED21, SIMC1, IRF1, TMSB15B, PHKA1, CCNE1, SHISAL2A, GOLGA2, LOC400027, SULT1B1, BATF2, ZC3H7B, CDH1, TCAF1, MEGF8, IGSF9, MED12, ANXA11, LOC100507589,
WDR33, WASH2P, SNORD60, KLHL26, PROSER2, SNRPC, VLDLR, NELFA, ZNF791, ARPC4, TSPAN12, DUSP12, PMS2, STAP1, PPFIA3, SH3GL2, MCEMP1, DPY19L3, RRP15, BNC2, PRSS57, TIMM29, SDR42E1, CDC23, ZNF71,
FBN1, ABCC3, LSM5, ZFAND3, ARL2-SNX15, BACE2, SLC10A7, ZNF347, C1QTNF2, ARHGEF17, HOXA11-AS, HMX3, LOC728084, FSBP, METTL21A, KASH5, FAM13A, NIP7, H1-10, DCLK2, ATF4, MARCHF9, RARA, OCRL, SEZ6L,
PTPN7, TARP, VPS9D1, DAD1, RMND5B, CAMSAP1, STRADB, CLDN1, ARHGAP1, GLCE, PCDHGB7, TMEM45A, LAMA3, ARFRP1, GTSE1, EEF1B2, ST13, TIMELESS, PRKAB2, POLR1A, LOC148824, LOC100128640, RTN4IP1, LIMA1, TBX1,
ZNF660, USP45, DSTYK, SBK1, INTS8, LOC728752, PIAS3, TICRR, LOC100130451, NHLRC4, TM9SF1, ST7-AS1, CYP1B1, ZNF417, TMEM253, ISL1, LYAR, TMEM128, LIMK2, SSB, OLFML3, ZNHIT3, RPAP2, PLSCR3, ZNF749,
GPX7, NXN, PROS1, PPP1R3C, SNAP25, MED29, CES1, SSH2, PORCN, FAM47E, POGLUT3, DEPDC5, REXO4, DNAAF3, CLEC14A, MCPH1, OSBPL5, ZCCHC3, MYD88, FIBCD1, TMEM63B, FER1L6-AS1, DISP1, TIFAB, RINL,
LOC645431, DTWD2, NKAPD1, YJU2B, SYTL2, DNAH7, GNMT, KIAA1586, MIR4442, DPH1, LOC100134368, HCN3, SLC2A14, LOC389791, RTL5, SNRPF, CEP57L1, ZNG1B, CCDC142, NDP, TSPAN7, INGX, AFG3L2, AGTR1, PAK4,
LOC441666, MANSC1, HIBCH, TMTC3, MRTFA, PAIP1, PAGR1, NDUFB5, GTPBP4, IARS1, FAHD2B, ZNF525, ZNF775, CCDC136, TMEM117, LOC100505738, LEMD2, PNPLA7, ADAMTSL5, COX7A2, PIP5K1B, ALG9, TAF6L, CPNE5, NUP155,
GNAL, REXO1, PER2, SEC14L5, ASH2L, ADGRL1, ZC3H8, MAN1B1, KDELR3, PRDX4, PRKCG, ELAC1, MPZL3, MRPL14, TCF3, FGF9, OTULIN, ZNF560, PSAT1, CUTC, CALCRL, CHCHD2, MICU3, ESPL1, GGTA1P,
DRAM2, MARCHF6, DEFB1, SLFN12, STMN1, LINC00114, COX7C, OTUD1, CRYBG1, FCGR1BP, ZNF333, ERMAP, LOC152225, PI4KA, MCRS1, FCSK, DHX38, UBL5, MTHFD2L, DOCK1, GORASP1, TWIST1, DCAF15, USP18, PFDN4,
RELCH, LLPH, FAM135A, PRSS12, LOC100132077, AMZ2P1, AKR1E2, STK11IP, LOC643339, CPSF7, ABCE1, SLC66A1LP, ZNF74, CFAP221, SHOC2, TP53TG1, TPGS2, CSE1L, WDR83OS, EPM2A, FAM86C1P, CXCL1, PYROXD2, NKX6-1, MRPS34,
RPLP2, ATOH1, ZNF286B, LRRC40, CEP78, ZNF263, PUF60, RIIAD1, TOR4A, COBLL1, EHD2, CHML, ZNF747, CEP19, RIMOC1, TOR1AIP1, PGAP1, SLAMF6, H2BC14, CXADR, KCNJ11, UQCRC2, PML, LARS2, EP300,
LRIG3, MZT1, BCL2L1, PTGR3, AP3B2, CNR1, STAG3L4, FANCA, PLEKHG2, CYTL1, MRPS12, CBY1, HOXD8, RWDD3, TUFM, NDUFA12, ZNF429, RHOB, LYRM4, ARMCX5-GPRASP2, NOPCHAP1, HOATZ, POP5, UTP20, RIC8B,
TMEM151A, SLC39A8, HRH2, FLJ30679, PTMA, PCSK4, AGGF1, ATRIP, ZNF155, POLR3D, LOC284798, RUFY1, ULBP3, ATP2A3, USO1, IARS2, NDUFAF1, SYPL1, CPT1C, TRRAP, NPL, SLC24A3, WBP1, IGBP1, GABPB1-IT1,
ADH5, NEURL1, C1orf174, TMCO1, CNTNAP2, ZNF717, ZNF33A, BEND5, GLIDR, TMED1, CRACR2A, PSMD2, NIPAL2, PDIK1L, LOC144481, CCNQ, PDLIM2, RPL14, SCD, KIZ, MAP3K6, SLC18B1, ZNF549, UPK3A, TAF1A

Set: H3K4me3 CD14-positive monocyte hg19
